ZNF410 (zinc finger protein 410)
Homo sapiens, TFLink, small-scale evidence

Targets (1):
- MMP1 (matrix metallopeptidase 1): inferred by curator [TRRUST]; PMID 29087512, 12370286
